Organism: Homo sapiens
Source: Harmonizome dataset CTD Gene-Disease Associations
Set type: disease
Association: gene-disease associations by manual literature curation
Measurement: association by literature curation

Genes (1):
FH

Gene set: Fumaric aciduria
Fumaric aciduria (FA), an autosomal recessive metabolic disorder, is most often characterized by early onset but non-specific clinical signs: hypotonia, severe psychomotor impairment, convulsions, respiratory distress, feeding difficulties and frequent cerebral malformations, along with a distinctive facies. Some patients present with only moderate intellectual impairment. (Orphanet Rare Disease Ontology, Orphanet_24)
Link: http://ctdbase.org/detail.go?type=disease&acc=MESH:C538191
